cntn5
Homo sapiens, Harmonizome dataset GeneRIF Biological Term Annotations

contactin 5. The protein encoded by this gene is a member of the immunoglobulin superfamily, and contactin family, which mediate cell surface interactions during nervous system development. This protein is a glycosylphosphatidylinositol (GPI)-anchored neuronal membrane protein that functions as a cell adhesion molecule. It may play a role in the formation of axon connections in the developing nervous system. Alternatively spliced transcript variants encoding different isoforms have been described for this gene. [provided by RefSeq, Aug 2011] (NCBI Entrez Gene Database, 53942)

Set type: biological term
Association: gene-biological term associations from literature-supported statements describing functions of genes
Measurement: association by literature curation

Genes (2):
- CNTN5 (contactin 5)
- BIN1 (bridging integrator 1)
